# TIGD3 (tigger transposable element derived 3)

Organism: Homo sapiens
Source: ChEA3 tissue library, colon
Content: genes co-expressed with the factor in samples of this tissue

Co-expressed genes (300):
IL27RA, ZNF878, RPSAP61, OPRL1, FBXO33, ULBP3, IFNWP2, CFAP161, TMEM81, PRX, RP11-723O4.6, FAM53A, GUCY2D, RTN4R, PITHD1, ZBTB46, IFITM10, RP11-728K20.1, HSF2, PALS2, SIRT1, NUTM2F, RP11-1035H13.3, RP11-342M1.6, RP1-130H16.18,
CFAP45, KCNB2, ZNF92, PSD2, SPATA31H1, GTF2B, HSP90AA6P, UBE2SP2, NUTM2E, SPACDR, WIPI2, ZBTB11, EIF4BP7, KRTDAP, RPSAP53, ZNF184, RPS18, RPL32P29, UCP3, CDK5R1, BAZ1A, KLHL15, DBR1, EEF1A1P4, KATNA1,
CCSAP, RPS19, ATP6V1E1P1, HNRNPCP1, TMEM38A, MSH4, EEF1A1P9, GPER1, IFNA12P, RP11-355O1.7, IRX2, CBX8, AC004985.12, ZNF263, CCDC126, HIPK4, WDR47, SLC6A13, PANX2, RANBP6, PCDHAC1, RP11-496I2.5, DNAJA1, RPL17P22, NECAB2,
CDKL4, S100A5, RPSAP47, SLC6A3, TWF1P1, GARIN1A, RP11-342M1.7, CHRNA10, MATCAP2, MICU1, CDKN2D, GTF2IP5, RPL26, DLX2, ZSCAN21, CFAP53, PCDHA8, GNMT, SNAI3, CD55, RAET1L, RIMBP3C, DAGLB, RFPL3S, EEF1GP1,
ATF4P4, RPS27P29, GPR156, RPL4, DNA2, MEX3C, H2AZ2, HOMER1, RP11-2C24.5, RPL36AP15, ZNF890P, DPY19L1P2, LRRC8E, PPT1, RBBP5, RP11-667F9.1, RP11-174O3.1, PPIAP9, SUPV3L1, IP6K1, AC024937.2, AD000091.3, HSPA4, POLB, ATP6V1A,
TAF4B, TXNL4B, ASB10, CBARP, ALOXE3, ZSCAN12P1, RP11-959F10.6, KYAT1, RHEBL1, YWHAQP7, RP11-849F2.7, SOX8, RPS7, ALLC, FNDC7, ZNF77, TNFRSF10D, EEF1A1P1, PLLP, SPINK8, KLK7, ZNF410, SMARCD3, RRN3, CTRB2,
SKP1P1, AC000095.9, RLF, CBX4, TYW1B, FUT5, PPP4R2, DNAI2, RPL6, SAR1A, ELOVL3, B3GNT4, TMIE, CITED1, UNC5A, ZKSCAN4, SLC25A52, GCH1, CA15P1, SPMAP1, ARL13B, IFNA1, RHOT1P3, SLC7A5P1, ZNF143,
KCNJ4, DIPK2A, CTD-3138B18.4, MOAP1, CAMSAP1, TEKT3, ZNF597, TERF2IP, GAGE10, XPC, TSPAN33, MAP1LC3B2, THAP11, GARIN5B, H2AC25, EEF1DP8, RP11-113K21.3, GOLGA6A, DCT, EPOP, DYNC1LI1, RPS9, SPATA22, NKX2-5, RPS10,
SAMD8, TMCC2, WDR45BP1, FAM47B, IFNA2, GNAT1, ANKRD31, RPL37A, SLC22A16, SNIP1, STOX1, CCDC62, NSMCE3, CATSPERD, HSPD1P10, NOXRED1, ZNF815P, ZNF491, UXS1, MAK, RPL22L1, LIN54, MAD1L1, AC107982.4, PLD6,
DNAJC25-GNG10, TAS1R1, EVPLL, RPS12, TTC32, HSP90AB2P, ZNF501, DNAH17, ATP5F1EP2, RAE1, TEX29, RP11-849F2.10, EEF2, RPS7P4, CCDC187, VHLL, INTS2, DNAH10, ZNF286A, GPR137B, FABP12, AC093616.4, ATP6V1E2, ZNF473, MAFA,
SLC25A20P1, LA16C-60G3.6, EEF1A1P13, FNIP1, OR4D2, TUBB2BP1, ZNF485, NOCT, C20orf173, MINAR1, RPS3A, AGTPBP1, FAM220A, RP11-723O4.3, RP3-347M6.1, DBIL5P, SLC7A6, RPL4P6, CCNB1IP1P1, PNLDC1, HEXIM2, ARID3C, RGS9BP, CCNT1, MEX3D,
KANSL2, RPS17, SMU1, TMEM64, CTB-164L20.1, AMD1, CR392000.1, KCTD2, SNX16, SGPP1, RNF4, TIFA, ZNF204P, ALKBH5, SOCS7, IL31, ATP6V1H, TTC41P, ADAM5, SLC22A10, MAP2K1, RP11-256K7.1, MFAP3L, RP11-85G20.2, RBM27
